Organism: Homo sapiens
Source: Harmonizome dataset COMPARTMENTS Text-mining Protein Localization Evidence Scores
Set type: cellular component
Association: protein-cellular component associations from automated text-mining of biomedical literature
Measurement: association by text-mining

Genes (8):
MALSU1, RIDA, MRPL16, DDX47, YME1L1, ACTB, ACTG1, HSP90AA1

Gene set: organellar large ribosomal subunit
The larger of the two subunits of an organellar ribosome. Two sites on the ribosomal large subunit are involved in translation: the aminoacyl site (A site) and peptidyl site (P site). (Gene Ontology, GO_0000315)
